microRNA set: RP4-773N10.5
Species: Homo sapiens
Database: miEAA, NPInter mature

microRNAs (1):
- hsa-miR-106a-3p
